Phenotype: Short 5th toe
Species: Homo sapiens
Database: Human Phenotype Ontology gene annotations
Description: Underdevelopment (hypoplasia) of the fifth toe.
Identifier: HP:0011917
Synonyms: Short fifth toe; Short little toe; Short pinkie toe; Short pinky toe
Parent terms: is a Short toe

Genes with this phenotype in their diseases (5):
- COX4I1 (cytochrome c oxidase subunit 4I1): mitochondrial complex IV deficiency, nuclear type 16 (OMIM:619060, 1/2)
- DYRK1A (dual specificity tyrosine phosphorylation regulated kinase 1A): DYRK1A-related intellectual disability syndrome due to 21q22.13q22.2 microdeletion (ORPHA:268261, occasional)
- EP300 (EP300 lysine acetyltransferase): Rubinstein-Taybi syndrome due to EP300 haploinsufficiency (OMIM:613684, 3/3)
- RBPJ (recombination signal binding protein for immunoglobulin kappa J region): Adams-Oliver syndrome 3 (OMIM:614814, 1/6)
- TBX3 (T-box transcription factor 3): ulnar-mammary syndrome (OMIM:181450)
